Gene list: Adenoma, Liver Cell (part 2 of 2)
Species: Homo sapiens
Database: Harmonizome dataset CTD Gene-Disease Associations
Link: http://ctdbase.org/detail.go?type=disease&acc=MESH:D018248
Set type: disease
Association: gene-disease associations by manual literature curation
Measurement: association by literature curation

Genes, continued:
RDH10, NDUFB6, ASGR2, SLC39A11, SLC35B1, TOR1B, WLS, CLEC11A, BACE2, PLIN4, SARAF, TMEM98, PDE9A, OXR1, CREB3L3, GOLM1, JADE1, LAT, PRPSAP1, XIAP, ATP1A1, TRAF2, PODXL, BTG3, ACKR3,
ADK, PLLP, KCNN4, ADSS1, GLG1, PRSS8, H2AZ2, FZD6, SBK1, NR2F1, WAS, MYO1B, CACNB3, UBE2K, TOB1, DLD, PEX19, TMEM176A, ARL5A, AMPH, PLEKHA1, DVL1, SPA17, SCAMP5, TMPRSS2,
APH1B, LAMP2, REEP3, KRT79, TOMM70, PSMC4, GSTA5, RBM26, FBXO34, CPO, MANBAL, ZNF385A, TPK1, EIF3G, FBXL15, S100A6, NSMCE1, IL12A, PLAUR, HDAC1, NEFH, FAT1, TRADD, NOLC1, FBLN1,
TMEM97, IL7, CREM, ART3, RPL12, IFT88, ADCY2, HDLBP, IPO4, RHBDF1, ATL2, GALT, CA8, HOMER2, SEPTIN4, AGTRAP, MYCBP, PPP2R5E, PTPRS, MLPH, IRF5, PTP4A3, ECI2, SEM1, STX1A,
ITGB5, CLIC4, WARS1, SP1, CD63, FBXO5, POLA1, ALDH7A1, ADORA2B, WIPI1, PGF, NCOA3, KRT5, CSK, NAT1, PIK3R2, HAAO, MEG3, SMARCA5, NDUFV1, OCLN, TMOD1, ANAPC1, TCEA3, PALMD,
MACROH2A1, CLK4, KMO, PURA, GPRC5C, FARS2, LGALS9, SLC44A4, COQ3, WSB2, NEO1, ICA1, RPL24, MAGEH1, LZTR1, GMIP, EIF3K, H2AC6, MYO18A, SHROOM1, NOMO1, PTCH1, PVR, ARG2, NOX4,
CPE, OSMR, MTTP, ANGPT1, OGDH, TGM1, CSNK2A1, ADAM17, NDUFA13, TIMM8B, AKR1C3, TALDO1, COX7A2, GNAI1, EEPD1, CNBP, THNSL2, ETNPPL, PLCG2, POLE3, ABHD1, ABCD2, RASGRF1, LZTFL1, EHD3,
SAP18, DNAJC9, DNAJC2, DDX46, DAO, PHF20L1, TIMP2, FGFR4, MVP, ZFP36, NMI, GTF2H5, GNA14, EHBP1, PDIA5, SUCLA2, SCAMP1, RBM24, ZFPM1, RAD51B, BCL6B, NEK4, GMDS, PAPSS1, SLC26A1,
ASRGL1, HIPK2, PNP, SLC22A4, SLC25A20, UCP3, PTMA, LIPE, ID4, PPP2CA, CASKIN1, FMO3, ZNF148, INSR, MAPK9, DLGAP5, H1-2, MGST2, SLC1A4, ITIH1, PDP2, POLR3K, FLT4, TIE1, SMURF2,
NDUFS5, GCAT, HAO1, SSX2IP, CHCHD10, IRX3, PALS2, BMP5, ELK3, SLC3A1, PIM3, USP7, HMGB1, BGLAP, CCL3, NR5A2, COL6A1, HSPA1L, ECE1, PPP1R12A, OSGIN1, SLPI, HNRNPA2B1, TAGLN, LRP1,
HK1, CD86, SORD, XPA, EIF5A, GUCY1A1, RASD1, ITGA8, PTPN13, LRP4, HDGF, DNAJC10, TUBA8, CYP2R1, CPM, PIK3C2A, PELO, ATP5MF, NPAS2, SLC28A2, CISD1, NDUFS3, COX7A1, AGL, FAM162A,
DAD1, SEC62, CYP4A22, DNAJC8, UBN1, UBE2Q2, SLC35B4, CTDP1, PLEKHG5, ZDHHC18, RANGRF, PATL1, EIF3J, ABAT, ENO3, PHLDA3, COX4I1, BMP4, BMP2, RPS24, RPL8, PMM1, RPA3, CHN2, ACSM3,
NUP88, CD81, LPP, ZFAND5, TFR2, GOSR2, MLEC, MCCC2, DCBLD2, FUCA1, TIMM17A, RHOBTB3, S1PR2, IFRD2, NNAT, MYO5B, FAM13A, GIPC2, VASP, COX8A, CPN1, PPIC, WDR1, PXMP2, CDC14B,
CENPN, MYO1E, PPP1R2, TUFT1, SLC39A6, FBXO9, LBR, SLBP, HGD, TENT5A, NARS1, USP1, TRAPPC6A, TOR2A, YOD1, GHRHR, TRAPPC4, ILDR2, NSUN6, TMEM132A, TESK2, KCTD9, DHX35, RNF7, MED11,
ORC5, PDE5A, VNN1, CIRBP, LAMC2, EXO1, CSF2, S100A9, YWHAZ, SRPK2, MARCO, CRABP1, EPHA1, PPP1R14A, CRHR2, NMT2, RGS10, ACVR2B, ENDOD1, DHRS9, IFI6, FETUB, TNNI2, RALGDS, SLC25A13,
BMI1, C1QC, RXRA, ZEB1, POU5F1, CKM, SIRT1, STK32C, ANKRD23, PIK3R1, CDK6, RALA, LYPLA1, PLEC, DAG1, LRP5, PNN, ARHGAP29, STARD4, TRAF5, ZAP70, HMGN2, ZWILCH, NDUFA8, PASK,
NEXN, COX7B, S1PR3, ATG7, APOC3, EIF4E3, ZWINT, SNX2, IL11RA, CLDN4, UROC1, CASKIN2, DDI2, ARFRP1, COQ5, TMEM62, HOGA1, VPS37A, PSMF1, SLC5A11, HBS1L, NOL7, SLC25A19, GTF2E2, MINDY2,
SPATA2L, WDR62, TMPRSS4, ALG3, CCL20, PDGFRB, STAT5A, ALOX5AP, NRF1, PDPN, KNTC1, SLC47A1, RABGGTB, TMEM158, CSTF3, FXYD3, TPR, FNDC3B, UTRN, S100A1, TIPIN, NUDT4, KITLG, MPEG1, NDRG4,
COX6B1, MAG, PAK2, RPL15, THBS4, RPL10A, PDGFB, PIR, ZFAND2A, ALDH6A1, ISG15, TNFRSF1A, FGF1, PLA2G3, HEXB, OGG1, ADA, CREB1, ABLIM1, APOC2, ITSN1, TYRO3, RARRES2, PPRC1, DNAJA4,
COX17, HMGCL, ADHFE1, GSPT1, ESM1, PRKCI, RRBP1, ARHGAP18, RPL22, PHIP, PLA2G2D, PDXDC1, RAB40C, DMTN, PRELID2, ECEL1, AKR1C4, SEZ6, POMP, GAPVD1, CAPN5, NLE1, FUT2, ALKBH7, LMOD1,
CPA5, HDAC11, FAM120B, TBC1D2B, SCOC, NIPSNAP3A, SLC5A9, CCDC91, DYNLRB1, OTUD5, CHRNA4, CDC25C, SST, PBK, PTPN1, SESN1, FCGR2B, PRKCB, PRKD1, IL4R, SLC25A3, RASL11B, CHRNA2, SSR1, SSR3,
GNA12, UBE2D2, SLC7A8, ARRDC2, CRYL1, SLC15A2, SON, GAA, SLC26A2, ALDH4A1, ACOT7, POMC, SUCLG2, NFKB2, LITAF, APAF1, EPO, PTGDS, ELK1, FASLG, MPO, PTK2, BBC3, SLC25A37, COPS2,
PLAA, DACT1, RPA1, APOH, CLPP, EIF3E, MYOZ2, PFKFB1, LTBR, ETV4, CDK18, RABGAP1L, CSE1L, MTHFD1L, MRPL54, FGL1, CDK5RAP3, RPL17, DTYMK, ELAC2, FBH1, APBB3, ARL2BP, GRTP1, GEMIN2,
DDX56, LOXL4, ABI3BP, OSBPL5, FGFRL1, FKBPL, RELB, MMP1, ADRB1, KNG1, KANK3, SCGB1A1, CFTR, SKIL, RNASEH2A, P2RX4, CST6, KCNK1, ATP5F1E, FZD4, TOMM20, SDCBP, ALS2, ARHGEF7, PNPLA3,
JAK2, NGFR, BNIP3L, RAD50, TBCEL, SMG1, GUCY2C, SEC23IP, RBBP5, FAU, SMC5, XRCC6, F13B, CHCHD2, CHST14, CFDP1, HACL2, TMEM135, ISY1, TMEM204, HOOK3, UBL5, PTTG1IP, AMMECR1L, GAB1,
FRZB, PHC2, APOF, ATP5PD, ZMYND11, ATP5IF1, CCDC28B, ATAD3A, DERL1, TUB, RNH1, SPOCK2, SIX5, TMEM147, DIPK1A, RNASEH1, WDR31, IDO1, ING4, CENPP, NDUFC1, XRN2, PPP2R2B, TGDS, FANCA,
USP14, PTRH2, UBE2L6, RORC, MMUT, OLFM1, PPP3R1, SPARCL1, NCAPD2, PRDX1, KEAP1, TLR4, NDUFV2, CAMKK2, PLA2G6, GART, RARRES1, RPL31, PNOC, MFAP4, RPL27A, CCPG1, SLC16A10, IMPA2, TRAP1,
RAD23A, RBBP8, CCS, HAMP, ABCC5, ERBB3, VPS29, NDUFA12, GGTA1P, NADK2, EMD, PPHLN1, COL17A1, HKDC1, CERS6, RREB1, GPAT4, CLCN4, ERC1, PARP12, BCL7C, GNL2, QTRT1, TMEM14C, MLLT6,
RASAL1, MRPL38, TREH, MRTO4, NIFK, LCOR, TRIM11, CCNT1, BRMS1, STX17, UNC5B, GNE, FUT8, GPNMB, ENG, SLC10A2, BMP1, CA12, COL8A1, DNM1L, UQCRC2, MTHFD1, GDF10, GLI1, HSPA2,
HNRNPDL, BAZ1A, FGF2, IL33R, RPA2, ABHD4, MEF2A, ABCC8, PTH1R, ITGA3, PECR, SLC7A7, FADS3, CLDN7, IL17A, GATA3, IL1R2, CASP7, PLA2G4C, TSPO2, KRTAP3-1, ZNF593, HSPA13, TMEM82, VPREB1,
MPHOSPH9, RPAIN, SERPINA4, LRATD1, STARD10, JAM3, PRPF18, PGGT1B, YME1L1, RRP12, TCIM, MDFIC, SUSD4, SIK2, CAPRIN2, ARPC5, CLDN15, SEC14L4, ISLR, LARP4, ADAT2, TGFBR1, ABHD14A, SIRT5, FUCA2,
RIPK1, GLIPR1, NOTCH2, SYNE1, OGA, TSHR, GPT2, TPM2, PER3, NNT, UQCRC1, CLDN5, TBL1XR1, STK39, EEF1A1, HP, FGFR3, NFKBIE, NPY1R, PFKM, QSOX1, CCNC, CLCN3, ETFB, ELAVL1,
PABPC1, HPN, CDC42, ERN1, APLP2, COX6B2, ADAR, EAF1, DOCK7, FAHD1, UPF1, ODF2, TMED7, DHX15, LLGL2, TM9SF2, IFI16, USP32, NDUFB7, ABCA6, TMEM123, HECTD1, SYBU, PRELP, PKDCC,
SEC61G, VASH1, PPIL3, MRPL33, RNF125, CDK20, WDR5, NUP93, JPH3, HES2, ITGB1BP1, PRSS35, NXT1, TPST2, NXPH3, METTL1, DOK2, SORBS1, DDB2, CAV2, AGR2, PGM1, IFNA1, CCNL1, SLC5A5,
NR3C2, NCF1, RET, GLDC, YWHAQ, MRAS, PCDH7, KLK1, SMARCA4, SRGN, SNCA, NGLY1, WDR18, PIAS3, PRSS12, YIPF5, ST7, LSM4, COL27A1, USP10, DYNLT3, TP53I11, LIN7C, ZFTRAF1, ACO2,
HEG1, APBA3, MRPS28, PTPA, RBKS, CGN, MMP13, EXOC4, ACTR2, CACNB2, BUB1B, PLXNB1, CDC45, FRMD8, MRPL45, XPNPEP2, NARF, PIK3CA, CDC37L1, S1PR5, TRMT6, UBE2E2, SPRR2A, ATRN, PMM2,
LONP2, XPNPEP1, GPSM1, KYAT1, ESD, IL2RB, PDPK1, VDAC2, CXCR4, HNRNPH1, LXN, MRC1, ASPA, NME2, FADD, MGLL, DCAF4, KPTN, DIAPH3, SEC22C, CCT6B, H2BC17, XBP1, TH, DIO3,
PPP1R10, CEL, LCP1, CNN3, ABCA3, MMP23B, PRMT3, THOC2, HBG1, AAAS, EPB41L3, OSR1, NAA50, CHKB, MAGOH, VARS2, OTUB2, NRM, ZC3H13, WDR77, PLEKHH1, M6PR, ANGPTL6, GNB4, GTF2A1,
SDAD1, HACD3, EPHB4, CHDH, CD1D, ZNF207, RCOR1, LORICRIN, CREBZF, SOCS6, GPR88, ICMT, PORCN, GREM2, MYRIP, NUDT5, RNPS1, TPT1, HOXA1, BAMBI, IVL, PDLIM7, ROCK2, TUBB2B, RAB31,
AS3MT, SAA3P, ZFP36L2, FOXA1, CHD1, RPL36, GBP3, ABI2, SPATA13, RIN3, KRIT1, CYP24A1, PREB, CEBPZ, DYNC1LI2, LRATD2, ATXN10, TMEM184C, KDM5A, LARP7, S100A4, EBNA1BP2, RIPOR2, WDR36, MRPL4,
ARID4A, NDUFC2, GDF9, FBXO21, PPP2R2D, TMEM47, ZMYM5, LEAP2, SCN4B, CDC42EP5, ANGPTL3, FEM1B, LHX6, CDK12, ADAMTS7, AKT1S1, CABYR, TRIM32, NAT8B, MYH2, NTRK2, PDE4B, AIF1, PPIF, OLFML3,
FUS, JUP, HSD17B10, ADCYAP1, PHEX, ANGPT2, E2F2, TIA1, ESPL1, PMAIP1, HES1, CCR2, BOLA2, CLTC, ZGPAT, GSG1, MFAP3, AKR7A2, FHIT, CYP4F3, OGT, IGFBP7, H1-0, TUBA4A, PGLS,
GPR146, CKMT2, EBPL, CKAP5, CHFR, HSPB2, PIK3C2G, CHD4, GJB5, EPB41, TTC39B, SLC16A12, GRHL1, SELENOS, FEZ2, TLCD4, PES1, MTF2, GHITM, ADSL, MCCC1, NDE1, SLC6A14, ARIH2, FOXO1,
NFX1, IDH3G, HBB, COPZ2, NEB, ANKRD17, SNX9, DYSF, PAFAH2, TNNC2, ACE, ATF2, TNFRSF1B, LAMB3, TST, RBM3, P4HA1, IDH3A, CYP2A6, AKAP10, SRD5A2, MRPL13, P2RX5, TRIM54, SCRN1,
WDR45, PSMD2, VIL1, FOXP1, PURB, C4BPA, TBXAS1, PRKX, CCDC86, RNF6, MED13, GOLGA2, RPS18, GRB2, GPCPD1, FKBP3, PTGR1, POLD2, TRIP12, PRDX6, LGALS1, ZNF665, AIFM1, FKBP1A, PCSK9,
PROCR, AHCY, DEPP1, SLC16A3, IRAK1, CD99L2, CDCP1, COXFA4, NUP54, SLC66A3, HMGB3, MRPL18, PNPO, KLF3, NMT1, ARHGAP24, PGM2, GIT2, HRG, STX2, MTAP, ARSA, PPP4R3B, OSBPL3, NUAK1,
PEX3, AP2M1, CERT1, AMHR2, UIMC1, ST3GAL2, ADI1, DUSP9, SLC30A10, ACTG2, CSRP1, PLEK2, SPIN2B, ERCC4, SDF2L1, POLR3A, AP4B1, TPPP, RAB9A, PADI3, BORCS5, URM1, POLR3F, ATP5ME, ACOT9,
CASP1, EEF2, MAP1LC3B, PAM, MCAM, CRABP2, PRKG1, DHRS4, CDKN1C, PLAU, GFAP, RAB11B, ABLIM3, PDE7B, TLR5, GCNT1, GLIPR2, PSMD13, PPA2, GDPD5, EPRS1, MAN1A1, SCAF11, ITPK1, RPL35A,
DCAF11, STRBP, MPP7, ERC2, NDUFA2, CCDC85B, ERMP1, SBNO1, COL4A5, QPRT, CRLF1, ARF3, TNPO1, CARMIL1, GCA, FKBP10, TMCC1, MRPL49, BCKDK, ANXA8, APLP1, CTDSPL, SNRPA1, HDHD3, RALGPS2,
ISOC1, PI4K2B, PLEKHA2, TNFRSF12A, MBP, LPAR1, EFNB2, PTGER2, CAMK2B, SMOX, NCAPG, PRSS23, UBE2T, SAA1, SLC2A3, SLC7A1, ASAH1, RPL28, NECTIN1, SGPL1, WDR46, KLHL7, CMTM6, MUM1, CEP57,
TRAM1, SEC23B, RNF14, NDUFS2, PTPRA, SLC25A15, MAX, COPE, SLC48A1, TMEM43, ANO1, CFP, ADSS2, GAS2L3, ALG2, FCHSD2, SOSTDC1, PPIH, THYN1, BRWD1, DAPK2, ATOSA, PKD1, TCF21, BAG4,
FZD8, PPFIBP2, USPL1, SNX16, PFKFB2, RTP4, CDR2, SLC43A1, CAMK1D, NR2C1, MIDN, MFAP2, FABP6, SLC15A4, EPC1, PKMYT1, EHD2, METRNL, SMN1, TAOK1, RRAGC, MYH14, APOBEC1, SIVA1, RPN1,
GTF2B, SLC22A8, NR4A2, GAMT, TFPI2, CNRIP1, CRYBA2, UPK1A, ALOX12B, TP53BP1, MAK16, MLANA, BRIX1, LIME1, NFXL1, SLC35E2A, ABRACL, ALOX12P2, SPECC1L, CENPC, NELFCD, LGI3, LENG1, SOD3, NFAT5,
S100G, GPC4, MUC4, WFDC1, BLVRA, MLC1, NAA15, TNFSF14, PACSIN2, FMOD, ABI1, EWSR1, UQCR11, ATOX1, SDC3, NPDC1, SNTG2, PLSCR4, RGL1, SLC39A7, ASPG, CHTF18, HSD3B7, AGTPBP1, COBL,
PLEKHO1, PLEKHA5, CCNT2, PGLYRP1, ST3GAL4, SYT12, GTF2IRD1, COL11A1, MXD1, MIR21, HBP1, RFC3, KIF1B, BMP6, RAD21, EGR2, TMED10, PML, PPT1, CTRB1, KLC1, ERCC3, ACVR1, RNF19B, SMARCE1,
NFE2, RFTN1, LMO4, NECTIN2, MYBL2, ATP5MG, FLG, ACP1, DLST, PRTN3, RNASET2, AQP5, EXOSC4, RHBDF2, NKD1, SURF4, RECQL, PLEKHB1, DSG2, GPR155, MFSD2A, MSH3, MKLN1, RPS4X, SREBF2,
S100A11, CEBPG, ZNF697, CYP2A7, INTS12, EVPL, NUDT13, POLR2I, STX18, FAM151A, CDIP1, PHLPP1, GCOM1, NOP2, PADI1, EMC4, UTS2R, EIF1B, PRAP1, MPP4, FOXJ3, LRP1B, ATP5PF, ABHD17B, PGLYRP2,
MIGA1, SMC3, ALPP, TIAL1, ITGB7, NPHS2, SH3BGRL, DARS1, HLTF, EDNRA, PTPRZ1, DDX1, TYK2, MXD3, EPN2, SDHD, CAPZB, PRPS2, RUVBL1, DPEP1, UGT1A3, DHX58, RPS11, RPS16, IRF2,
AP1G1, SATB1, CSF1R, AQP11, FAM20C, PF4, OGFRL1, CSPG4, REV1, FGF13, MAP3K8, TUSC3, ARRDC4, PTGER3, RBM5, HMGA1, RNF43, MCM10, RPS14, PCCB, USP3, PHLDA2, MMP10, RCAN1, YWHAE,
KRT10, CHRNA3, DGAT1, BIK, UQCRB, PGAP2, GPM6B, UBTF, MAPK4, PCP4, PRP4K, AHSA1, SRPRB, CCDC80, TRA2B, PLXDC2, FRMD6, MBD2, DTX4, SEMA3B, RLIM, BNIP2, PALM2AKAP2, IL15, FHL1,
TTK, EGR3, MYH6, VCAN, SHISA2, GABRG1, LAG3, GMEB2, PPP1R42, PRRC2B, PTPN12, GCNT3, LPCAT3, G3BP1, QPCT, RGS9, DOCK8, RAB5A, ARHGAP26, REV3L, ZNHIT3, KPNA4, CALML4, TRIM28, ABHD3,
TGM4, JAM2, EIF4EBP2, MAP3K4, DHX38, MYO10, ANKRD11, TMEM140, MAGED2, ESPN, TIAM1, CD163, PGAM2, UQCRFS1, EPS8L2, COQ10B, GPATCH4, ASIC5, GTF2I, UGT3A1, PCYT1A, RRN3, ZPR1, CYP21A2, EDC3,
SNAPC4, CLRN3, C1QTNF12, ZMYND12, SLC27A6, ZFC3H1, SDK1, DPY19L3, DUSP4, RGS2, RUNX2, MEF2C, PTX3, TBX3, TGIF1, COL14A1, PSMD11, ABTB2, AMIGO2, EFEMP2, POLR1B, KCNJ5, IFI44L, NDUFS8, PTER,
WNT11, ZC3HAV1, MRPS18B, RAP1GAP, KCNK5, LRIG1, CLEC2D, FARSB, LGR5, CSNK1E, GNAT1, GFPT1, EHD1, MC1R, FRMD4B, CD70, BRAF, CAPN1, TNFRSF11B, NDUFS4, MT-CO3, PSMA3, COMTD1, BCAT2, PCYOX1,
AKAP13, PTPRN, GPM6A, DPP3, CLEC10A, XRCC4, PAQR9, AARS1, CAMK2G, SPTBN1, IER5L, CDC27, STAG2, MPST, KDELR2, RTKN, UBXN4, EXOSC6, ENHO, DNAJC4, ADAMTSL5, DNAJC5B, SCYL1, CMAHP, ZUP1,
OCIAD1, GTF2F2, MAST3, FRRS1, DNASE2, EDEM2, ZBTB5, THUMPD3, CACNA1S, COG4, PKHD1, MTX1, AAMP, TRUB2, FOXI1, ZBTB48, SLC26A6, INTS6L, ATRX, KLF2, KPNA2, SCN1A, MAPKAPK3, MAP3K12, ATIC,
ARHGEF2, PGM2L1, VEGFB, MAP2K7, CAP2, RPL13A, RIT1, HIBCH, PYCR1, GNAI3, LAMA4, RAD18, SLC25A33, RFC2, CKAP4, PSMD8, ARL4C, CENPM, RXRB, LGALS7, HES5, CPNE8, TUFM, ACMSD, GAS2,
RAI14, TFF2, SELENOM, CTSK, CYBB, ACP5, ERRFI1, SLC12A2, NPPA, TERT, CTNND1, MRPL12, KISS1, PARD3, SERINC2, PIAS1, XPO1, CENPI, LGR4, RPL32, SARS1, VAMP2, KALRN, CDC42BPA, FAM107A,
YPEL5, CALCRL, PRICKLE1, PRKDC, CBR3, CFL1, CYB561D2, ARID3B, RBAK, TM2D2, NHP2, NR6A1, NUMBL, NCAPH2, HOXD8, LAPTM4A, CDC26, POLM, SSH1, ZBTB45, GNPDA2, MTCP1, MTIF2, TMEM186, CENPT,
MAP2K2, PSENEN, TMEM141, ZDHHC16, SF3A3, SOCS7, NEURL2, PFDN6, EFL1, RAB4B, ASB7, TUBB3, GAST, F12, RUNX1T1, GH1, POLE, IKBKE, GOLGA4, PNPLA8, BZW1, YAP1, AUH, SLC27A5, TRAF3,
ANKRD10, EDEM1, SERP1, SMOC2, MBNL1, WEE1, SDHB, COX6A1, XAF1, HIVEP2, ARAF, VSNL1, CARHSP1, RPS20, SLC6A12, CUX1, FOXP2, NEK6, TRPM7, FLOT1, NCEH1, GCKR, MEX3B, PSME4, SRPX,
ARPC2, MAP3K14, TDG, ANXA1, APC, DNAJB14, TMEM109, CD83, PTPN4, MEGF8, HOXB7, MAP3K1, CENPF, DCTN2, TBC1D19, ANGEL2, FUT9, MAST2, RWDD4, STRA13, TMEM115, BMP15, HDDC3, HIRA, HGSNAT,
CHCHD7, DCTN4, GPS2, TRMT2A, SMYD4, PIP4P2, TOMM40L, POLL, GET3, ROGDI, GPR27, NCBP2, LIN37, DHX57, IAH1, MTRF1L, PKNOX1, ATP13A3, SLC16A5, POLR2B, SF3A2, TOE1, LPCAT4, TBC1D10A, MRPS23,
BOLA1, SPNS2, CTNNBL1, CEP83, SOS1, OIP5, MYL2, CPEB2, N4BP2L1, HOPX, SYNE2, B4GALT1, REEP6, AGPAT3, ETNK1, UBE2H, CCT7, CABLES1, HLF, CCR4, DLK1, NFKBIB, NTF3, KLF5, PTGER4,
ADAMTS1, FYN, SOX9, PIMREG, UBA52, ACTR3, MARCKSL1, IL1RN, AEN, SLC4A2, PLEKHF1, TSLP, EXOSC2, TFDP2, GALE, DHRS7, WWTR1, SLC16A7, CACNA1D, SLC67A1, SLC18A2, DNMT3B, ADRA2A, ALDOC, AGGF1,
NDUFA11, ARL15, ACAD10, COX4I2, TCTA, FAHD2A, XAB2, ENDOU, B4GALT7, SKP2, POLR1F, RPE, DDX54, ZNF800, TNNI1, RAI2, ENPP4, POLR2H, RPL7L1, VDAC3, NCOA4, PDGFC, USP12, LZIC, UBE2D3,
GBA2, LSR, IGDCC3, TOPORS, PHF5A, CORO7, FBXW2, B3GALT5, PPP4R3A, PRKAB1, SLC25A42, TRIM16, LMAN2, SZRD1, RC3H2, REXO4, RABEP2, AMZ2, TBC1D24, ZNF512, RFNG, TFAP2C, GGH, GNG11, SMO,
RDH11, PTGFR, PKP2, SMARCA2, SAA2, VDR, PDP1, LAMP1, PCOLCE, CYC1, C8B, ADARB1, LTA4H, ANP32E, PDCD5, SLC19A2, FLNC, TRIB2, ATP2A1, NPR1, COL4A1, PTPRO, CGREF1, PPP1CB, IQGAP1,
ELOVL2, TYROBP, EFHD1, DKK3, NOG, DMAC2L, ARRB1, SNX10, PLCE1, NISCH, OXCT1, MYLK, BLOC1S1, GLRX5, EIF3H, CORO6, MSC, TMEM120A, VMP1, NBL1, HELZ, MAPK6, IRGM, SLC11A1, IL20RA,
RPL3, RECK, PLA2G10, PLPP1, TRPV6, HPCAL1, IMPDH2, PPOX, ALDH9A1, GBP1, ANKFY1, CALCOCO1, HNRNPA3, RGCC, ALPG, ADAM9, ARHGAP28, INSC, CMTM3, ALG9, WDR75, HLA-DMA, MLKL, NENF, RP9,
NABP1, BTF3L4, STX3, VPS26A, H2BC10, ABCF1, ZDHHC5, ADCK5, MEOX2, TECR, FKBP9, USP8, PLA2G12B, GOLGB1, KDM2A, PHF7, GTF3C4, DHX16, AFG3L1P, NAP1L4, CCDC28A, FAM117A, CORIN, UGGT1, TRIM47,
TMEM144, THUMPD1, RAB11FIP2, PPM1L, MRPS33, PROZ, PRELID3B, IL6ST, FBXO6, SLC30A1, CAMK2A, GNRH1, CSF1, CBX5, FANCG, ARNT2, ARF1, ATAD2, IREB2, TRAF4, RANBP1, RPS7
